Structure: optic eminence
Species: Mus musculus
Database: Alliance of Genome Resources curated wild-type expression
Identifier: EMAPA:16322
Parent terms: part of eye
Child terms with annotated genes: optic eminence mesenchyme (2); optic eminence surface ectoderm (2)
Aspect: anatomical structure

Genes expressed here (15):
- Aldh1a3 (aldehyde dehydrogenase family 1, subfamily A3): (TS14, RNA in situ) PMID:11025231
- Dmbx1 (diencephalon/mesencephalon homeobox 1): (TS14, RNA in situ) PMID:12111214
- Fgfr3 (fibroblast growth factor receptor 3): (TS14, RNA in situ) PMID:14517998
- Fn1 (fibronectin 1): (TS13, RNA in situ) PMID:26845241
- Fzd5 (frizzled class receptor 5): (TS13, RNA in situ) PMID:10559494
- Mab21l2 (mab-21-like 2): (TS13, RNA in situ) PMID:10495284
- Msx1 (msh homeobox 1): (TS13, RNA in situ) PMID:9142497
- Otx2 (orthodenticle homeobox 2): (TS13, RNA in situ) PMID:7607086
- Pax2 (paired box 2): (TS13, immunohistochemistry) PMID:1457381
- Ran (RAN, member RAS oncogene family): (TS13, RNA in situ) PMID:11900983
- Robo3 (roundabout guidance receptor 3): (TS13, RNA in situ) PMID:14678835
- Shisa2 (shisa family member 2): (TS14, RNA in situ) PMID:16773659
- Smn1 (survival motor neuron 1): (TS13, immunohistochemistry) PMID:19642194
- Sox10 (SRY (sex determining region Y)-box 10): (TS13, RNA in situ) PMID:32098606
- Tcf12 (transcription factor 12): (TS13, RNA in situ) PMID:15018808

Further genes annotated to more specific terms (3):
Cdh11, Pax6, Twist1
